# Timothy syndrome

Organism: Homo sapiens
Source: Enrichr library Jensen DISEASES
Set type: genes associated with a disease
Resource: http://diseases.jensenlab.org/

Genes (11):
AKAP5, CACNA1C, CACNA2D1, CACNB2, KCNE1, KCNE2, KCNH2, KCNQ1, SCN4B, SCN5A, UPP2
